GO term: regulation of axon guidance
Species: Mus musculus
Database: Gene Ontology annotations
Description: Any process that modulates the frequency, rate or extent of axon guidance.
Identifier: GO:1902667
Synonyms: regulation of axon pathfinding
Parent terms: is a regulation of neuron projection development; is a regulation of chemotaxis
Regulates: regulates axon guidance
Child terms with annotated genes: regulation of retinal ganglion cell axon guidance (3); negative regulation of axon guidance (1); positive regulation of axon guidance (3)
Aspect: biological process
Evidence codes: IEA electronic annotation; IMP mutant phenotype; ISO sequence orthology; ISS sequence or structural similarity

Genes annotated directly (7):
- Agrn (agrin): involved in, ISO
- Fezf2 (Fez family zinc finger 2): acts upstream of or within, IMP (occurs in cortical layer VI) PMID:16284245; IMP (occurs in cortical layer V) PMID:16314561; IMP (occurs in cortical layer VI) PMID:16314561; IMP (occurs in glutamatergic neuron; regulates axon guidance) PMID:24997765
- Kif21a (kinesin family member 21A): involved in, ISS; IEA; ISO
- Mycbp2 (MYC binding protein 2, E3 ubiquitin protein ligase): involved in, IMP PMID:17901218
- Nova2 (NOVA alternative splicing regulator 2): involved in, IMP PMID:27223325
- Tbr1 (T-box brain transcription factor 1): acts upstream of or within, IMP PMID:11967891; IMP (occurs in telencephalon) PMID:24441682
- Ythdf1 (YTH N6-methyladenosine RNA binding protein 1): involved in, IMP PMID:30843071

Further genes annotated to more specific terms (5):
Tubb2b, Slit2, Pou4f2, Atoh7, Robo3
